lorcaserin
Homo sapiens, DrugCentral

Targets (4):
- HTR2A (5-hydroxytryptamine receptor 2A): pKi 7.036; gpcr
- HTR2B (5-hydroxytryptamine receptor 2B): pKi 6.833; gpcr
- HTR2C (5-hydroxytryptamine receptor 2C): agonist; mechanism of action; pKi 7.886; gpcr
- SLC6A4 (solute carrier family 6 member 4): pKi 5.58; transporter
